TG(16:0/20:3n6/22:5(4Z,7Z,10Z,13Z,16Z))
Homo sapiens, Harmonizome dataset HMDB Metabolites of Enzymes

Link: http://www.hmdb.ca/metabolites/HMDB44353
Set type: metabolite
Association: protein-metabolite associations by manual literature curation
Measurement: association by literature curation

Genes (34):
- APOA1 (apolipoprotein A1)
- APOA4 (apolipoprotein A4)
- APOA5 (apolipoprotein A5)
- APOB (apolipoprotein B)
- APOC3 (apolipoprotein C3)
- APOE (apolipoprotein E)
- CD36 (CD36 molecule (CD36 blood group))
- CEL (carboxyl ester lipase)
- CES1 (carboxylesterase 1)
- CETP (cholesteryl ester transfer protein)
- CPT1A (carnitine palmitoyltransferase 1A)
- CPT1B (carnitine palmitoyltransferase 1B)
- CPT2 (carnitine palmitoyltransferase 2)
- DGAT1 (diacylglycerol O-acyltransferase 1)
- DGAT2 (diacylglycerol O-acyltransferase 2)
- LIPA (lipase A, lysosomal acid type)
- LIPC (lipase C, hepatic type)
- LIPE (lipase E, hormone sensitive type)
- LIPF (lipase F, gastric type)
- LIPG (lipase G, endothelial type)
- LPL (lipoprotein lipase)
- MGLL (monoglyceride lipase)
- MOGAT1 (monoacylglycerol O-acyltransferase 1)
- MOGAT2 (monoacylglycerol O-acyltransferase 2)
- MOGAT3 (monoacylglycerol O-acyltransferase 3)
- MTTP (microsomal triglyceride transfer protein)
- P4HB (prolyl 4-hydroxylase subunit beta)
- PLB1 (phospholipase B1)
- PNLIP (pancreatic lipase)
- PNLIPRP1 (pancreatic lipase related protein 1)
- PNLIPRP2 (pancreatic lipase related protein 2 (gene/pseudogene))
- PNPLA3 (patatin like domain 3, 1-acylglycerol-3-phosphate O-acyltransferase)
- PNPLA4 (patatin like domain 4, phospholipase and triacylglycerol lipase)
- SLC27A1 (solute carrier family 27 member 1)
